nephric duct of male, mesonephric portion
Mus musculus, Alliance of Genome Resources curated wild-type expression

Identifier: EMAPA:17970
Parent terms: is a nephric duct, mesonephric portion; part of mesonephros of male; part of nephric duct of male
Aspect: anatomical structure

Genes expressed here (161):
- Aard: (TS22, RT-PCR) PMID:15533830; (TS21, RT-PCR) PMID:15533830
- Ackr3: (TS21, RNA in situ)
- Adam12: (TS21, RNA in situ) PMID:21491542; (TS21, RNA in situ)
- Adamts19: (TS22, RT-PCR) PMID:15533830; (TS21, RT-PCR) PMID:15533830
- Aff3: (TS21, RNA in situ)
- Aldh1a2: (TS21, RNA in situ)
- Anxa11: (TS21, immunohistochemistry) PMID:16127703
- Apcdd1: (TS21, RNA in situ)
- Atp5mc1: (TS21, RNA in situ)
- Axin2: (TS22, RNA in situ) PMID:11809808
- Bacc1: (TS21, RNA in situ)
- Bmp2: (TS21, RT-PCR) PMID:15533830; (TS22, RT-PCR) PMID:15533830
- C1qa: (TS20, RNA in situ)
- C4b: (TS21, RNA in situ)
- Calcb: (TS21, RNA in situ)
- Canx: (TS21, RNA in situ)
- Cbln4: (TS22, RT-PCR) PMID:15533830; (TS21, RT-PCR) PMID:15533830
- Cd24a (CD24a antigen): (TS21, RNA in situ); (TS21, RNA in situ) PMID:21491542
- Cd99l2: (TS21, RNA in situ)
- Cdh1: (TS22, immunohistochemistry) PMID:10395010
- Cdh11: (TS21, RNA in situ); (TS21, RNA in situ) PMID:19334288; 2 more
- Cdh4: (TS23, RNA in situ)
- Cdkn1a: (TS21, RNA in situ) PMID:19334288; (TS21, RNA in situ)
- Clp1: (TS20, RNA in situ); (TS20, RNA in situ) PMID:21491542; 1 more
- Cltrn: (TS21, RNA in situ)
- Col18a1: (TS20, RNA in situ)
- Col23a1: (TS21, RNA in situ)
- Col2a1: (TS21, RT-PCR) PMID:15533830; (TS22, RT-PCR) PMID:15533830
- Col3a1: (TS21, RNA in situ)
- Col5a2: (TS20, RNA in situ)
- Col6a1: (TS20, RNA in situ)
- Col6a3: (TS20, RNA in situ)
- Col9a1: (TS21, RNA in situ)
- Col9a3: (TS21, RT-PCR) PMID:15533830; (TS22, RT-PCR) PMID:15533830
- Cpb2: (TS21, RNA in situ)
- Csrp1: (TS21, RNA in situ)
- Cthrc1: (TS20, RNA in situ); (TS20, RNA in situ) PMID:21491542
- Cyp11a1: (TS21, RT-PCR) PMID:15533830; (TS22, RT-PCR) PMID:15533830
- Dag1: (TS20, RNA in situ)
- Ddr2: (TS21, RNA in situ)
- Defb19: (TS22, RT-PCR) PMID:15533830; (TS21, RT-PCR) PMID:15533830
- Dlx5: (TS21, RNA in situ)
- Dnajc15: (TS21, RNA in situ); (TS21, RNA in situ) PMID:19334288
- Dnmt1: (TS23, RNA in situ); (TS22, RNA in situ)
- Dtna: (TS22, RT-PCR) PMID:15533830; (TS21, RT-PCR) PMID:15533830
- Egfl6: (TS21, RNA in situ)
- Egr1: (TS21, RNA in situ)
- Emid1 (EMI domain containing 1): (TS22, RNA in situ) PMID:10322635
- Emilin1: (TS21, RNA in situ)
- Emx2: (TS22, RT-PCR) PMID:15533830; (TS21, RT-PCR) PMID:15533830
- Enc1: (TS21, RNA in situ)
- Enpep: (TS21, RNA in situ) PMID:21491542; (TS21, RNA in situ) PMID:19334288; 1 more
- Entpd5: (TS21, RNA in situ) PMID:21491542; (TS21, RNA in situ); 1 more
- Exo1: (TS21, RNA in situ)
- Fbn2: (TS20, RNA in situ)
- Fgf15: (TS23, RNA in situ)
- Fgf9: (TS22, RT-PCR) PMID:15533830; (TS21, RT-PCR) PMID:15533830
- Fgfr2: (TS21, RT-PCR) PMID:15533830; (TS22, RT-PCR) PMID:15533830
- Fst: (TS21, RNA in situ); (TS21, RT-PCR) PMID:15533830; 1 more
- Fut4: (TS21, immunohistochemistry) PMID:6113181
- Gata2: (TS21, RT-PCR) PMID:15533830; (TS22, RT-PCR) PMID:15533830
- Gata4: (TS21, RT-PCR) PMID:15533830; (TS22, RT-PCR) PMID:15533830
- Gja1: (TS20, RNA in situ) PMID:21491542; (TS20, RNA in situ)
- Gria4: (TS21, RNA in situ)
- Gulp1: (TS21, RNA in situ)
- Hbb-bh1 (hemoglobin Z, beta-like embryonic chain): (TS22, RNA in situ)
- Hhip: (TS21, RT-PCR) PMID:15533830; (TS22, RT-PCR) PMID:15533830
- Hoxa10: (TS21, RNA in situ) PMID:19334288
- Hoxb8: (TS23, RNA in situ)
- Hoxc10: (TS22, RNA in situ) PMID:9510030
- Hoxc11: (TS20, RNA in situ) PMID:9510030; (TS22, RNA in situ) PMID:9510030
- Hsd3b1: (TS21, RT-PCR) PMID:15533830; (TS22, RT-PCR) PMID:15533830
- Ide: (TS21, RNA in situ); (TS21, RNA in situ) PMID:21491542
- Igfbp2: (TS21, RNA in situ) PMID:19334288; (TS21, RNA in situ)
- Igfbp7: (TS22, RNA in situ)
- Itga4: (TS21, RNA in situ) PMID:21491542; (TS21, RNA in situ) PMID:19334288; 1 more
- Itga9: (TS21, RNA in situ)
- Itih5: (TS21, RNA in situ) PMID:19334288; (TS21, RNA in situ)
- Kdm1a: (TS22, RNA in situ); (TS23, RNA in situ)
- Kif5c: (TS21, RNA in situ)
- Kit: (TS21, RNA in situ) PMID:1713863
- Kpna2: (TS20, RNA in situ)
- Lama1: (TS20, RNA in situ) PMID:21491542; (TS20, RNA in situ); 1 more
- Lamb1: (TS20, RNA in situ) PMID:21491542; (TS20, RNA in situ); 2 more
- Lbx2: (TS22, RNA in situ) PMID:18304314
- Lhx1: (TS20, RNA in situ); (TS20, RNA in situ) PMID:21491542; 4 more
- Lhx9: (TS22, RT-PCR) PMID:15533830; (TS21, RT-PCR) PMID:15533830
- Lix1l: (TS21, RNA in situ)
- M1ap: (TS21, RNA in situ)
- Mbtps1: (TS21, RNA in situ)
- Mc2r: (TS21, RT-PCR) PMID:15533830; (TS22, RT-PCR) PMID:15533830
- Meg3: (TS21, RNA in situ)
- Meiob: (TS21, RNA in situ)
- Met: (TS21, RNA in situ) PMID:10588883
- Mfap4 (microfibrillar-associated protein 4): (TS21, RNA in situ)
- Mro: (TS22, RT-PCR) PMID:15533830; (TS21, RT-PCR) PMID:15533830
- Mrpl52: (TS21, RNA in situ)
- Mrps23: (TS21, RNA in situ) PMID:19334288; (TS21, RNA in situ)
- Msx2: (TS21, RNA in situ)
- Mybpc1: (TS21, RNA in situ)
- Myot: (TS21, RNA in situ) PMID:11335118
- Ngfr: (TS21, RT-PCR) PMID:15533830; (TS22, RT-PCR) PMID:15533830
- Niban1: (TS21, RNA in situ)
- Nphp1: (TS21, RNA in situ)
- Npnt: (TS23, RNA in situ); (TS20, RNA in situ) PMID:21491542; 1 more
- Nr0b1: (TS21, RT-PCR) PMID:15533830; (TS22, RT-PCR) PMID:15533830
- Nr5a1: (TS21, RT-PCR) PMID:15533830; (TS22, RT-PCR) PMID:15533830
- Ofd1: (TS21, RNA in situ)
- P4ha1: (TS20, RNA in situ)
- Pcnt: (TS20, RNA in situ) PMID:21491542; (TS20, RNA in situ); 1 more
- Pdgfa: (TS21, RT-PCR) PMID:15533830; (TS22, RT-PCR) PMID:15533830
- Pdgfra: (TS21, RNA in situ); (TS22, RT-PCR) PMID:15533830; 1 more
- Pid1: (TS21, RNA in situ)
- Pmaip1: (TS21, RNA in situ); (TS21, RNA in situ) PMID:21491542
- Prokr2: (TS21, RT-PCR) PMID:15533830; (TS22, RNA in situ); 1 more
- Psd2: (TS20, RNA in situ)
- Ptgds: (TS22, RT-PCR) PMID:15533830; (TS21, RT-PCR) PMID:15533830
- Qki: (TS22, RT-PCR) PMID:15533830; (TS21, RT-PCR) PMID:15533830
- Ren1 (renin 1 structural): (TS21, RT-PCR) PMID:15533830; (TS22, RT-PCR) PMID:15533830
- Rhoa: (TS20, RNA in situ)
- Rif1: (TS20, RNA in situ)
- Scarb1: (TS21, RT-PCR) PMID:15533830; (TS22, RT-PCR) PMID:15533830
- Sema5a (sema domain, seven thrombospondin repeats (type 1 and type 1-like), transmembrane domain (TM) and short cytoplasmic domain, (semaphorin) 5A): (TS21, RNA in situ)
- Serpina5 (serine (or cysteine) peptidase inhibitor, clade A, member 5): (TS22, RNA in situ) PMID:20229239
- Serpine2: (TS21, RT-PCR) PMID:15533830; (TS22, RT-PCR) PMID:15533830
- Shh: (TS20, RNA in situ); (TS20, RNA in situ) PMID:17452023
- Slc27a2 (solute carrier family 27 (fatty acid transporter), member 2): (TS21, RNA in situ) PMID:21491542; (TS21, RNA in situ)
- Slc2a3: (TS21, RNA in situ)
- Slc3a1: (TS21, RNA in situ)
- Slc6a20b: (TS21, RNA in situ); (TS21, RNA in situ) PMID:21491542
- Slc9a2: (TS21, RNA in situ) PMID:21491542; (TS21, RNA in situ)
- Smoc2: (TS21, RNA in situ) PMID:21491542; (TS21, RNA in situ)
- Sostdc1: (TS21, RT-PCR) PMID:15533830; (TS22, RT-PCR) PMID:15533830
- Sox17: (TS21, RNA in situ)
- Sox9: (TS22, RT-PCR) PMID:15533830; (TS21, RT-PCR) PMID:15533830
- Spdya: (TS23, RNA in situ); (TS22, RNA in situ)
- Spint2: (TS20, RNA in situ); (TS20, RNA in situ) PMID:17452023
- Spry2: (TS21, RNA in situ)
- Star (steroidogenic acute regulatory protein): (TS21, RT-PCR) PMID:15533830; (TS22, RT-PCR) PMID:15533830
- Stc1: (TS21, RNA in situ)
- Synpo (synaptopodin): (TS21, RNA in situ)
- Tagln: (TS22, RNA in situ)
- Tcf21: (TS22, RT-PCR) PMID:15533830; (TS21, RT-PCR) PMID:15533830
- Tdrkh: (TS21, RNA in situ)
- Tgfbi: (TS21, RNA in situ); (TS20, RNA in situ)
- Tgfbr1: (TS21, RNA in situ)
- Tmem147: (TS21, RNA in situ) PMID:21491542; (TS21, RNA in situ)
- Trim37: (TS22, RNA in situ) PMID:11578880
- Trps1: (TS22, RNA in situ) PMID:14516672
- Tshz3: (TS21, RNA in situ)
- Uchl1 (ubiquitin carboxy-terminal hydrolase L1): (TS22, immunohistochemistry) PMID:14562616
- Vnn1: (TS22, RT-PCR) PMID:15533830; (TS21, RT-PCR) PMID:15533830
- Wif1: (TS21, RNA in situ)
- Wnt4: (TS21, RNA in situ)
- Wnt5a: (TS21, RNA in situ); (TS22, RT-PCR) PMID:15533830; 1 more
- Wnt7b: (TS20, RNA in situ); (TS20, RNA in situ) PMID:17452023; 1 more
- Wt1 (WT1 transcription factor): (TS22, RT-PCR) PMID:15533830; (TS21, RT-PCR) PMID:15533830; 2 more
- Xist: (TS21, RT-PCR) PMID:9074937
- Zfpm2: (TS21, RT-PCR) PMID:15533830; (TS22, RT-PCR) PMID:15533830
- Zfy1: (TS21, immunohistochemistry) PMID:1449792
- Zfy2: (TS21, immunohistochemistry) PMID:1449792
